CST5
Homo sapiens, Harmonizome dataset Pathway Commons Protein-Protein Interactions

cystatin D. The cystatin superfamily encompasses proteins that contain multiple cystatin-like sequences. Some of the members are active cysteine protease inhibitors, while others have lost or perhaps never acquired this inhibitory activity. There are three inhibitory families in the superfamily, including the type 1 cystatins (stefins), type 2 cystatins and the kininogens. The type 2 cystatin proteins are a class of cysteine proteinase inhibitors found in a variety of human fluids and secretions. The cystatin locus on chromosome 20 contains the majority of the type 2 cystatin genes and pseudogenes. This gene is located in the cystatin locus and encodes a protein found in saliva and tears. The encoded protein may play a protective role against proteinases present in the oral cavity. [provided by RefSeq, Jul 2008] (NCBI Entrez Gene Database, 1473)

Link: http://www.ncbi.nlm.nih.gov/gene/1473
Set type: interacting protein
Association: protein-protein associations from low-throughput or high-throughput protein-protein interaction data
Measurement: association by data aggregation

Genes (1):
CTSS
